GO term: negative regulation of natural killer cell degranulation
Species: Macaca mulatta
Database: Gene Ontology annotations
Description: Any process that stops, prevents, or reduces the rate of natural killer cell degranulation.
Identifier: GO:0043322
Synonyms: down regulation of natural killer cell degranulation; down-regulation of natural killer cell degranulation; downregulation of natural killer cell degranulation; negative regulation of natural killer cell granule exocytosis; negative regulation of NK cell degranulation; negative regulation of NK cell granule exocytosis
Parent terms: is a negative regulation of leukocyte degranulation; is a regulation of natural killer cell degranulation; is a negative regulation of natural killer cell mediated cytotoxicity
Regulates: negatively regulates natural killer cell degranulation
Aspect: biological process
Evidence codes: IEA electronic annotation

Genes annotated directly (1):
- MAMU-F (major histocompatibility complex, class I, F): involved in, IEA
